Disease: arthrogryposis multiplex congenita-1
Species: Mus musculus
Database: Alliance of Genome Resources disease annotations
Description: An arthrogryposis multiplex congenita that has material basis in homozygous or compound heterozygous mutation in the LGI4 gene on chromosome 19q13.
Identifier: DOID:0080978
Synonyms: AMC1; AMCNMY; LGI4-RELATED CONDITION; neurogenic arthrogryposis multiplex congenita 1, with myelin defect; neurogenic arthrogryposis multiplex congenita, with myelin defect
Parent terms: is a arthrogryposis multiplex congenita
Evidence codes: IEA electronic annotation

Associated genes (1):
- Lgi4 (leucine-rich repeat LGI family, member 4): implicated via orthology, IEA based on LGI4 (Hsa)
